miR-296-3p
Mus musculus, TargetScan Mouse

Method: predicted from conserved seed matches in 3' UTRs; 8mer sites are usually the strongest, then 7mer-m8 and 7mer-A1

Predicted targets whose best site is 7mer-1a (14):
- Chtf8 (CTF8, chromosome transmission fidelity factor 8)
- Csnk2a1 (casein kinase 2, alpha 1 polypeptide)
- Desi1 (desumoylating isopeptidase 1)
- Ggt7 (gamma-glutamyltransferase 7)
- Gli3 (GLI-Kruppel family member GLI3)
- Kctd21 (potassium channel tetramerisation domain containing 21)
- Mnt (max binding protein)
- Naa30 (N(alpha)-acetyltransferase 30, NatC catalytic subunit)
- Pde11a (phosphodiesterase 11A)
- Scube3 (signal peptide, CUB domain, EGF-like 3)
- Shoc2 (Shoc2, leucine rich repeat scaffold protein)
- Swt1 (SWT1 RNA endoribonuclease homolog (S. cerevisiae))
- Wasf3 (WASP family, member 3)
- Znrf3 (zinc and ring finger 3)

Predicted targets whose best site is 7mer-m8 (31):
Agap2 Serpine2 Ppp1r12b Otp Pten Naa15 Cers5 Acot13 Zbtb20 Ptch1 Plcb2 Eme2 Spef1 Cndp1 Lhx6 Pdzd4 Hmgn2 Cracd Ttll6 Onecut2 Itga9 Entpd5 Grin2b Sla2 Fkbp4
Pou4f2 Tcerg1 Jazf1 Snx11 Mt2 Slc39a5

Predicted targets whose best site is 8mer (25):
Acp2, Cd3g, Chrnd, Epm2aip1, Etf1, Fndc4, Gm21092, Grm3, Il22ra2, Itm2a, Kalrn, Kcnj10, Klf4, Maoa, Mcm6, Nrp2, Or2a55-ps1, Podxl, Retreg2, Rtn4rl1, Socs6, Strn3, Tent5c, Tnpo1, Zpld2
